GO term: sulfite export across plasma membrane
Species: Danio rerio
Database: Gene Ontology annotations
Description: The directed movement of sulfite from inside of a cell, across the plasma membrane and into the extracellular region.
Identifier: GO:0160244
Synonyms: sulfite efflux
Parent terms: is a sulfite transmembrane transport; is a export across plasma membrane; part of detoxification of sulfite
Aspect: biological process
Evidence codes: IBA biological aspect of ancestor

Genes annotated directly (1):
- abcg2d (ATP binding cassette subfamily G member 2 (JR blood group)): involved in, IBA
